Organism: Macaca mulatta
Source: Gene Ontology annotations
Aspect: biological process
Evidence codes: IBA biological aspect of ancestor; IEA electronic annotation

Genes annotated directly (4):
- AHR (aryl hydrocarbon receptor): involved in, IEA
- CD22 (CD22 molecule): involved in, IBA; IEA
- IKZF3 (IKAROS family zinc finger 3): involved in, IEA
- MZB1: involved in, IEA

Further genes annotated to more specific terms (27):
- CTLA4 (cytotoxic T-lymphocyte associated protein 4)
- COMMD3 (COMM domain containing 3)
- EPHB2 (EPH receptor B2)
- TYROBP (transmembrane immune signaling adaptor TYROBP)
- CD320 (CD320 molecule)
- TNFRSF21 (TNF receptor superfamily member 21)
- NFATC2 (nuclear factor of activated T cells 2)
- RC3H1 (ring finger and CCCH-type domains 1)
- BCL2 (BCL2 apoptosis regulator)
- TNFSF13B (TNF superfamily member 13b)
- ATM (ATM serine/threonine kinase)
- TFRC (transferrin receptor)
- CD300A (CD300a molecule)
- GPR183 (G protein-coupled receptor 183)
- CD81 (CD81 molecule)
- IL10 (interleukin 10)
- TLR9 (toll like receptor 9)
- IRS2 (insulin receptor substrate 2)
- TNFRSF13B (TNF receptor superfamily member 13B)
- FCRL3 (Fc receptor like 3)
- TNFRSF13C (TNF receptor superfamily member 13C)
- CD74 (CD74 molecule)
- SASH3 (SAM and SH3 domain containing 3)
- CD38 (CD38 molecule)
- PTPRC (protein tyrosine phosphatase receptor type C)
- VAV3 (vav guanine nucleotide exchange factor 3)
- NCKAP1L (NCK associated protein 1 like)

GO term: regulation of B cell proliferation
Any process that modulates the frequency, rate or extent of B cell proliferation.
Identifier: GO:0030888
Synonyms: regulation of B lymphocyte proliferation; regulation of B-cell proliferation; regulation of B-lymphocyte proliferation
Parent terms: is a regulation of lymphocyte proliferation; is a regulation of B cell activation
Regulates: regulates B cell proliferation
Child terms with annotated genes: negative regulation of B cell proliferation (8); positive regulation of B cell proliferation (19)
